# Cobblestone-like hyperkeratosis

Organism: Homo sapiens
Source: Human Phenotype Ontology gene annotations

The presence of verrucous, cobblestone-like papules and nodules in a region of skin that is said to have an appearance like that of cobblestones.

Genes with this phenotype in their diseases (5):
- GJB2 (gap junction protein beta 2): ichthyosis, hystrix-like, with hearing loss (OMIM:602540, 1/1)
- EPHB4 (EPH receptor B4): Meige disease (ORPHA:90186, frequent)
- ATP2A2 (ATPase sarcoplasmic/endoplasmic reticulum Ca2+ transporting 2): Darier disease (ORPHA:218, frequent)
- KRT10 (keratin 10): epidermolytic hyperkeratosis 2A, autosomal dominant (OMIM:620150, 1/2); epidermolytic hyperkeratosis 2B, autosomal recessive (OMIM:620707, 1/2)
- GJB6 (gap junction protein beta 6): Hidrotic ectodermal dysplasia (ORPHA:189, occasional)

Identifier: HP:0031288
Parent terms: is a Hyperkeratosis
